Organism: Homo sapiens
Source: ChEA3 tissue library, muscle
Content: genes co-expressed with the factor in samples of this tissue

Co-expressed genes (300):
EXOC6, PPP2R3A, MYBPC1, ZNF41, TXLNB, MYOT, TBX15, KLHL31, PCBD2, PKIA, FSD2, KLHL41, SRL, LMOD3, USP13, LMOD2, CFL2, CASQ1, KIF1B, ZYG11B, MYPN, PPM1A, LRRC39, EPM2A, FBXO40,
KPNA4, KAT2B, NEU3, RNF144B, CIPC, SOS2, KIAA0408, RRAGD, TAPT1, PPP1R3A, PRKCQ, MYOM2, KBTBD12, TRDN, LRRC2, ZBTB44, SGCG, CPEB3, C1orf21, MTMR10, ENPP4, ATP1A2, SIX4, FHL1, NDUFS1,
DTNA, SFMBT1, TMCC1, ZNF181, USO1, NR3C2, FXR1, GPD1L, ASB14, MYL1, ZNF25, LIMCH1, NXPE3, RPS6KA3, AGL, RPP14, ANO5, ZNF438, NAA30, CUL5, ASB8, CA3, PDE4DIP, ANKRD40, RP11-766F14.2,
ZBTB18, CAB39, TPM3, CLCN4, SAR1B, ASB11, CACNA1S, TMEM38B, PPARA, PLA2G4C, ASB4, ITGB6, FBXO3, FEM1A, SYNJ2BP, DIS3L, COQ7, AMPD1, APOBEC2, APPL1, MIA2, GUF1, CUL4A, ANKRD39, UBR3,
ENAM, BKGD, MYOZ1, WI2-1896O14.1, RBFOX1, MEF2C, MYOM3, LYRM7, SLC9A2, VWA8, PDLIM3, HJV, MTUS1, XK, BTBD1, AC013461.1, GHR, PRKAA2, DCAF6, NAA50, PATJ, TMLHE, SLCO5A1, USP38, USP25,
FAM185A, UTP11, CACNA2D3, DPP8, NRAP, FOXN3, KPNA3, CLIC5, SESN1, ACAT1, CEP68, NUDT3, WWP1, SATB1, PLCL2, HOMER2, HSDL2, SLC49A4, ARHGEF6, BOLL, PYGM, PHTF2, CEP85, DEPTOR, UBE2G1,
RCOR3, PPP3CC, FBXL17, ADCY2, FBXO34, PFKM, COBL, SETD3, CAMK2A, CCSER2, CNBP, TCAIM, PTPN3, CAMK2G, ART3, PRKG1, UBE2D4, PHKB, NRG4, COQ8A, OSBPL11, BCL2, NR1D2, CD38, KBTBD2,
CADM2, AKAP19, CLASP2, RPL3L, GTF2IRD2B, ETFDH, PHKA1, PYGO1, PALMD, THRB, DTWD2, PPP1R3C, QRSL1, SVIL, EMCN, FYTTD1, SIRT5, TSPAN7, SLC25A12, AKTIP, EYA4, PCMTD1, MSS51, NUDT19, GPHN,
ETFBKMT, TMEM38A, RMND5A, CCDC43, GCFC2, ATP8A1, ANK1, PM20D2, PPP6C, PRKN, FAF1, DAPK2, CLPX, F8, RASGRP3, DDX59, MPP7, CMYA5, TDRD3, LGALSL, FAN1, TMEM170B, STAU2, USP24, PLCL1,
C2orf68, TXNL1, RPUSD4, CACNA2D1, MAPDA, ESR1, PPP3CB, KLHL8, CAVIN4, ACSS1, AKAP1, RNF146, JPH1, RABEP1, GIMAP6, ZNF252P, NIPSNAP2, PRKAR2A, ANKRD23, TRIM72, RETREG1, PGM1, ENO3, TRMT2B, TRAK1,
SLC7A2, YIPF7, NNT, EGLN1, GIN1, SLC2A5, PDE7A, PADI2, KPNA1, OSBPL1A, NEB, REV1, B3GALNT2, SMARCA2, OTUD4, AOPEP, PTPN4, PAIP2B, EPHB1, BIN1, MCU, HLF, SLN, CUL3, ZFYVE9,
FAM47E-STBD1, GFM1, ANKRD46, KALRN, EIF4E3, COX10, ADSL, UBE3A, MRPS30, CASTOR3P, NDUFAF6, DUSP28, GIMAP8, NT5C3A, PFKFB1, POLB, VAPB, SLC36A2, NDUFA9, SSPN, FAM13C, KCNS3, MTMR3, ASB15, PTGR3

Transcription factor: ZFP3 (ZFP3 zinc finger protein)
